# Leri-Weill dyschondrosteosis

Organism: Xenopus laevis
Source: Alliance of Genome Resources disease annotations
Evidence codes: IEA electronic annotation

An osteochondrodysplasia characterized by abnormal shortening of the forearms and lower legs, abnormal misalignment of the wrist (Madelung deformity of the wrist), and associated short stature and has material basis in heterozygous defects in the pseudoautosomal genes SHOX or SHOXY or by deletion of the SHOX downstream regulatory domain.

Associated genes (2):
- shox.L (SHOX homeobox L homeolog): implicated via orthology, IEA based on SHOX (Hsa)
- shox.S (SHOX homeobox S homeolog): implicated via orthology, IEA based on SHOX (Hsa)

Identifier: DOID:0060847
Synonyms: Leri-Weil syndrome; LWD; Léri-Weill dyschondrosteosis
Parent terms: is a osteochondrodysplasia; is a Growth Disorders
